Golgi vesicle transport
Macaca mulatta, Gene Ontology annotations

The directed movement of substances into, out of or within the Golgi apparatus, mediated by vesicles.

Identifier: GO:0048193
Parent terms: is a vesicle-mediated transport
Child terms with annotated genes: endoplasmic reticulum to Golgi vesicle-mediated transport (109); retrograde vesicle-mediated transport, Golgi to endoplasmic reticulum (46); intra-Golgi vesicle-mediated transport (31); post-Golgi vesicle-mediated transport (81); early endosome to Golgi transport (15); late endosome to Golgi transport (5); COPI-coated vesicle budding (6); Golgi vesicle budding (7); Golgi vesicle fusion to target membrane (2); vesicle fusion with Golgi apparatus (8); recycling endosome to Golgi transport (2)
Aspect: biological process
Evidence codes: IBA biological aspect of ancestor; IEA electronic annotation

Genes annotated directly: involved in, IEA (18):
ANK1, ANK2, ANK3, CCDC91, CYTH3, GOLGA5, NKPD1, PRKD1, STX10, STX6, TMED10, TRAPPC10, TRAPPC3, TRAPPC3L, TRAPPC5, TRAPPC6A, TRAPPC6B, USO1

Genes annotated directly: involved in, IBA (4):
GOLGA4, SPIRE1, SPIRE2, VPS51

Further genes annotated to more specific terms (241):
AP3B1, ZW10, CEP19, AP3S2, PLPP3, RER1, TBC1D14, LRRK2, SNX3, GOLT1A, TMED4, AP3S1, GCC2, LMAN2L, EXOC8, RUFY1, ACBD3, KDELR2, COPG1, LOC114669717, EPS15, RAB26, ARCN1, BLTP3B, RAB1A,
SPAST, VPS35L, RABIF, VTI1B, CUX1, A0A1D5RL51, M6PR, ERGIC1, CD81, SEC22A, AP3M1, BET1, BICD2, YIPF7, TMEM115, ARF3, DOP1B, BLTP3A, MYO5A, HTT, SAR1B, GOLT1B, SORL1, SGSM2, RAB41,
TMED2, MYO1B, IGF2R, CREB3L2, GGA1, GAK, RAB7B, YIF1A, CORO7, YIPF6, A0A5F7ZGV6, LLGL2, GNPDA2, ARF4, EHD3, LMAN2, CCDC22, SEC16A, AP4M1, BLZF1, AP2M1, EXOC6, CUL3, STX5, SAR1A,
STXBP5L, A0A5F8AUC0, COG5, LOC114675575, COG7, USE1, PSMD14, COMMD1, COG3, EXOC4, ERGIC3, PREB, GLTP, SORT1, RAB8A, LOC706599, GGA3, COPZ2, WHAMM, TRAPPC4, SPTBN1, GOSR2, AP3B2, LMAN1, AP1G1,
AP1M2, AP3M2, RAB13, COPB2, COG1, COG6, TRIP11, TRAPPC12, RABEP1, STXBP5, MYO18A, NRBP1, COPE, PHAF1, TBC1D20, EXOC2, ERGIC2, F6TW34, STX17, ARFGEF2, COG2, TMF1, YKT6, VAPA, TMED7,
A0A5F7ZKL9, COG4, TRAPPC11, STEAP2, SEC13, KLHL12, RAB33B, CLN3, SEC16B, SEC24C, GOLPH3, SNX12, LLGL1, GOSR1, RAB1B, PITPNB, VAMP7, NSF, RAB31, PEF1, A0A1D5RHB2, RAB14, COPG2, AP1M1, TMED5,
SEC22B, RABGGTA, TMED1, ATP9B, RAB34, OPTN, MIA2, SEC23IP, GOLPH3L, RAB6A, LAPTM5, SEC24D, SEC24B, RAB11FIP3, SNX8, AP1AR, KDELR1, LMAN1L, ATP9A, ARF1, NBAS, TMED3, A0A1D5QR40, KLHL20, SNX1,
UVRAG, SEC24A, EXOC6B, TRAPPC1, GBF1, TRAPPC2, STX18, RANGRF, SORCS1, F6VJJ8, EXOC1, DOP1A, COPB1, AP3D1, SEC23A, GGA2, RAB6B, VTI1A, TEX261, VAPB, IER3IP1, COPA, ARFRP1, MPPE1, GOLGA7,
ANKFY1, YIPF4, TFG, BNIP1, TRAPPC9, F7HKL3, RP2, A0A5F7ZN59, CNIH4, TMED9, AP1G2, SYS1, SURF4, YIF1B, SEC23B, SCFD1, HYOU1, RINT1, TICAM2, NKD2, TRAPPC2L, ARFGAP2, SEC31B, PREPL, TMED6,
STEEP1, RBSN, COPZ1, YIPF5, MAPK15, VAMP5, SEC22C, MIA3, ARF5, KDELR3, CCDC93, A0A5F7ZWJ1, LOC114677063, ARFGAP3, CIDEB, SEC31A
